Organism: Homo sapiens
Source: Probes & Drugs

Targets (8):
- SCN2A (sodium voltage-gated channel alpha subunit 2): biochemical pActivity 6.89
- GRIN2C (glutamate ionotropic receptor NMDA type subunit 2C): biochemical pActivity 5.48
- GRIN1 (glutamate ionotropic receptor NMDA type subunit 1): biochemical pActivity 5.48
- GRIN3A (glutamate ionotropic receptor NMDA type subunit 3A): biochemical pActivity 5.48
- GRIN3B (glutamate ionotropic receptor NMDA type subunit 3B): biochemical pActivity 5.48
- GRIN2D (glutamate ionotropic receptor NMDA type subunit 2D): biochemical pActivity 5.48
- GRIN2B (glutamate ionotropic receptor NMDA type subunit 2B): biochemical pActivity 5.48
- GRIN2A (glutamate ionotropic receptor NMDA type subunit 2A): biochemical pActivity 5.48

Compound: N,N'-Bis-(4-butyl-phenyl)-guanidine
